GO term: mitotic DNA replication preinitiation complex assembly
Species: Candidozyma auris
Database: Gene Ontology annotations
Description: Any DNA replication preinitiation complex assembly that is involved in mitotic cell cycle.
Identifier: GO:1902977
Synonyms: DNA replication preinitiation complex formation involved in mitotic cell cycle; pre-IC complex assembly involved in mitotic cell cycle
Parent terms: is a DNA replication preinitiation complex assembly; is a mitotic cell cycle process; part of mitotic DNA replication
Aspect: biological process
Evidence codes: IEA electronic annotation

Genes annotated directly (1):
- B9J08_004262: acts upstream of or within, IEA
